# GID complex

Organism: Sus scrofa
Source: Gene Ontology annotations
Aspect: cellular component
Evidence codes: IBA biological aspect of ancestor

A protein complex with ubiquitin ligase activity that, in Saccharomyces cerevisiae, is involved in proteasomal degradation of fructose-1,6-bisphosphatase (FBPase) and phosphoenolpyruvate carboxykinase during the transition from gluconeogenic to glycolytic growth conditions. It appears to play a broader role in cellular homeostasis and development in other species.

Genes annotated directly: part of, IBA (4):
RANBP10, RANBP9, RMND5B, WDR26

Identifier: GO:0034657
Synonyms: C-terminal to LisH complex; CTLH complex
Parent terms: is a ubiquitin ligase complex
